Organism: Homo sapiens
Source: Harmonizome dataset Pathway Commons Protein-Protein Interactions
Set type: interacting protein
Association: protein-protein associations from low-throughput or high-throughput protein-protein interaction data
Measurement: association by data aggregation

Genes (615):
SH2D3A SQSTM1 STOML2 NRG1 CDC42SE2 RRAS RSU1 TRAPPC3 TRIM28 SELENBP1 PIAS1 FIG4 CLCN7 MVB12A SNX13 MYOF LANCL1 FGFR1OP2 NMI STAP2 DYNLRB1 ZWILCH PRKCH EXOC8 ERBB4
PDGFB PLEKHF2 CDK11A DCTN2 CSF2RA AP3D1 ARAP3 IL12B SEC31A NEK9 ATP6V0C AKT2 ERBB3 FYN SMAD4 RACGAP1 HRAS WDFY1 VPS52 SNF8 VPS11 KIF11 UBC PRLR SNX9
STEAP3 KLC2 IL12A CDC42BPG IL27RA HGS PTPN11 LSG1 PCYOX1 CHEK1 GOLPH3L DYNC1I2 NEDD1 GHR ANKFY1 CASK DIAPH1 SLC30A9 SEPTIN8 DYNC1LI2 CSH1 NCOA1 VPS16 CBL MAPK1
SCAMP1 RAB1A RANGAP1 CIB1 FGFR2 NCAPG EPB41L2 RBX1 IL4R TSLP PTPN6 TBC1D9B CSF2 AP2A2 LIN7C GTPBP1 IL12RB2 RAB8A LEPR TRAPPC4 INSR CARM1 CDIPT SIGMAR1 PTP4A1
MAP2K2 STK39 BMX CHP1 ZW10 ATP6V1D STARD7 VPS25 RALB RHOG ECSIT PDS5B CD40 PSEN1 SNX17 PITPNM1 NAAA DUSP3 SH3GLB2 MAPK14 NIBAN2 VPS33B TJP2 NEK6 KLC4
PLEK2 MAD2L1 JAK3 STX7 NR3C1 FN1 HBEGF SCFD2 LCK IL2RA MAGEA12 MYO6 SACM1L STXBP3 PPP2R2A BRCA2 XPO4 GBF1 HIP1R YKT6 PIK3R4 XPOT IL27 CCR5 RAC1
TUBGCP2 RAB13 ARL5A RAB2A CRKL SYNJ2BP TSG101 ZNF596 PRKDC IL5RA SCAMP2 TAOK3 IL4 NF1 XPO7 VPS29 CSNK2A2 PPP1CA RAB9A SEPTIN11 CTSA PCTP VPS39 RB1 AP3S1
SNX8 FNBP1L PRKCE VPS35 PGAM5 ERBIN CKAP5 STX5 SH3GL2 VAPA PRKCZ PPIB TXLNA BAIAP2 EHD1 RRAS2 SH3GLB1 RANBP1 NRAS RUFY1 RPS6KA4 SEC22B PITPNA JAK1 GOSR2
GH1 CPAP COG4 MAPK8 SHD ATP6V1C2 ITPK1 EPAS1 FERMT1 CSNK2B ACSF2 CD247 AP3B1 GOLGA7 MYB PPM1B BLOC1S2 RECQL SNX2 MAPK3 MAPK7 SNX1 DOCK5 ARHGEF10L PICK1
UGT2B4 RHOT2 PTPRC RAB3GAP2 PRKAG1 EXOC3 SCAMP3 GDI2 CDC42 CALM1 IL3RA CLTA USE1 SHC1 LAMP1 AGK RHEB YIF1A EXOC2 SNX5 ARFRP1 PSAP IL5 EPO GNB2
BIN1 PRKCA OSBPL8 SEC61A1 CLPB IL23A USO1 SCAMP4 RAB18 PRKCI STAT5B ATP6V1H EPOR SNAP23 NEU1 MTOR DOCK1 STX3 LRBA TBC1D10B PRKCD NCSTN CXCL12 CSNK1D GH2
MON2 CDK1 TMED1 CTLA4 ARFGEF2 RINT1 STX12 AKT1 MAPKAPK2 PTK2B POU2F1 SMAD2 PTPN2 SNX6 EXOC6 SGK3 PIAS3 MOB1B OSBPL3 EBI3 NLK AP2B1 DOP1B VAPB MCM2
ANXA9 WASHC4 TGFBRAP1 IL2RB EHD4 SOCS3 EXOC5 PDS5A CISD2 ANGPT2 NCOR2 SEPTIN2 SH3BP1 SNX7 BNIP1 ABI1 ATR GNA11 GOSR1 PLCG1 ARL2 RMND1 GM2A SNAPIN ARHGAP8
RIC8A SNX15 REPS1 PIAS2 TBC1D1 NAPG PRKD2 NAGLU PMF1 AP2A1 CUX1 ELMO3 ARHGAP18 PDZD8 SRC RPS6KA1 RHOT1 LEP FGD3 ARL8B TSC1 PTPN9 GPRC5A SNX3 MAP2K3
PTEN GADD45GIP1 NSF TYK2 DYNLL1 COPZ1 TELO2 ILK STAM RAB43 ARFGEF1 RAP1GDS1 ZFPL1 PRL NF2 PPT1 IL2RG WASH2P IST1 SCYL1 GNAQ CSF2RB TM9SF1 ATG3 GALC
HOOK1 RPS6KA3 ATP6V1B2 PGR CYP2C9 ROCK1 BRCA1 SKP1 LEF1 TLN1 PIK3R1 GOLT1B CLASP2 SOCS7 APPL2 NUDC HOOK2 KIF5B MOSPD2 ARAF PRKD3 PACSIN2 LAMP2 STX17 RAB25
EXPH5 IL3 PLEKHA1 CDC42BPB GRTP1 YES1 CHMP6 SEPTIN10 PTK2 HDAC1 TAOK1 VPS26A PRKCQ UNC93B1 TNFAIP8 RHOA MRPS6 IL6ST STAT6 RAB5B IL7R ARHGAP17 HAUS3 FER CPLX1
WDFY3 DTNBP1 ANAPC7 IFNG PRTFDC1 CDK5 SNX27 ATP6V1A ATP6V1E1 HLA-B GSK3B COPE MVP VTA1 ARHGEF26 ESR1 DYNC1LI1 OSBP HAX1 RIN1 AQP11 RBMX SNX4 ARHGEF1 CD40LG
PDCD4 AP1S1 EXOC4 FGD4 TRAPPC5 PPP2R1B ESR2 JMY AGAP2 LYN TXNDC11 CXCR4 SOCS1 ARL15 STX18 EPHB2 FLII MAPK13 NKIRAS2 KIT MAPK15 PRKCG RABL2A VAC14 GOPC
PLA2G4A CLN5 ERGIC2 HIP1 SNX14 NARF VRK1 SEC61G IL12RB1 PHLDA3 AP2M1 TAGLN2 COPB2 BCAP31 JAK2 DGKQ EGFR TBC1D4 CALR CEBPB SMC4 HELZ KHDRBS1 VPS36 PPP2CA
PRMT1 ARL6IP1 SFT2D2 RAP2B STXBP2 TNK1 ARF6 EXOC1 EP300 PRKD1 ANXA6 HAUS1 SCARB2 VPS28 TAP1 PRKAR2A SDF4 KITLG RAB1B PRKAB1 URGCP AKT3 BLOC1S1 SNAP29 SNTB2
EPB41L5 TTI1 GLUD1 VASP COG5 TBC1D15 SMARCA4 CRK MRAS VPS33A LEMD3 SEPTIN7 PHLDA2 VPS37B VAMP3 STX4 BLOC1S4 COG3 TTC19 NFKB1 KNTC1 KLC1 TBC1D17 ERLIN2 GOLPH3
RAB7A NAPA ARCN1 ZMYM2 RAB21 SEC61B BCR PDGFRB MAPK6 GOLIM4 TAP2 RAP1A ACAP2 DNM1L RHOF TEK MAP2K4 RPS6KA5 PLIN3 SPC25 STAT3 WASHC5 COPB1 ARHGEF2 RAB35
VPS45 IRF9 LAMTOR3 OXSR1 SYK EXOC7 SEPTIN9 ABR SEL1L USP9X ERGIC1 VPS18 BTK GBA1 CREBBP AP3M1 WLS RALA SMC1A IL2 STK38 SNX12 HTT ADRM1 ARHGAP1
VPS51 PRKCB OSBPL11 CDC23 PTPN1 PDGFRA STAT1 GAPVD1 MAP1S SMC3 RAB20 IL23R RAB5A CAB39 PRKAA1

Gene list: STAT5A
signal transducer and activator of transcription 5A. The protein encoded by this gene is a member of the STAT family of transcription factors. In response to cytokines and growth factors, STAT family members are phosphorylated by the receptor associated kinases, and then form homo- or heterodimers that translocate to the cell nucleus where they act as transcription activators. This protein is activated by, and mediates the responses of many cell ligands, such as IL2, IL3, IL7 GM-CSF, erythropoietin, thrombopoietin, and different growth hormones. Activation of this protein in myeloma and lymphoma associated with a TEL/JAK2 gene fusion is independent of cell stimulus and has been shown to be essential for tumorigenesis. The mouse counterpart of this gene is found to induce the expression of BCL2L1/BCL-X(L), which suggests the antiapoptotic function of this gene in cells. Alternatively spliced transcript variants have been found for this gene. [provided by RefSeq, Dec 2013] (NCBI Entrez Gene Database, 6776)
Link: http://www.ncbi.nlm.nih.gov/gene/6776
